# hsa-miR-1273

Organism: Homo sapiens
Source: Harmonizome dataset TargetScan Predicted Conserved microRNA Targets
Set type: microRNA
Association: target gene-microRNA associations predicted using conserved miRNA seed sequences
Measurement: association by computational motif search

microRNA 1273a. microRNAs (miRNAs) are short (20-24 nt) non-coding RNAs that are involved in post-transcriptional regulation of gene expression in multicellular organisms by affecting both the stability and translation of mRNAs. miRNAs are transcribed by RNA polymerase II as part of capped and polyadenylated primary transcripts (pri-miRNAs) that can be either protein-coding or non-coding. The primary transcript is cleaved by the Drosha ribonuclease III enzyme to produce an approximately 70-nt stem-loop precursor miRNA (pre-miRNA), which is further cleaved by the cytoplasmic Dicer ribonuclease to generate the mature miRNA and antisense miRNA star (miRNA*) products. The mature miRNA is incorporated into a RNA-induced silencing complex (RISC), which recognizes target mRNAs through imperfect base pairing with the miRNA and most commonly results in translational inhibition or destabilization of the target mRNA. The RefSeq represents the predicted microRNA stem-loop. [provided by RefSeq, Sep 2009] (NCBI Entrez Gene Database, 100302165)

Genes (20):
NAA50 MEF2C DYRK2 KRT3 ATXN7L1 USP10 CPNE4 SDCBP PAN3 CNOT2 DENND11 AXIN2 MIR1915HG ZC3H7B CTIF FOXP4 KCMF1 MARK2 RAI1 NUFIP2

Link: http://www.targetscan.org/cgi-bin/targetscan/vert_70/targetscan.cgi?mirg=hsa-miR-1273
